Organism: Homo sapiens
Source: ChEA3 tissue library, ovary
Content: genes co-expressed with the factor in samples of this tissue

Co-expressed genes (300):
TRIM51FP, OR5A1, BMS1P4, TRIM51, BMS1P9, BMS1P11, OR6K2, RP11-216M21.8, RP11-56P9.11, SMR3A, INTS4P2, OR2T1, DEFB119, OR51F2, TRIM77BP, PRAMEF15, CXorf51B, CH17-262O2.2, KIR3DP1, DEFB108B, OR51M1, OR2L2, OR1L1, TCP11X2, VWA3B,
RP11-368J21.3, ZNF840P, GOLGA8DP, IZUMO3, SLC26A5, OR4B1, DEFB107B, BPIFC, OR4N3P, LRRC72, DGAT2L6, UGT2B24P, C2orf78, ZNF733P, AC125634.1, OR14I1, OR6N2, TRIM51CP, ZNF705CP, CTD-3187F8.12, TRIM51G, OR2T27, BMS1P13, OR4D10, OR5B2,
TCP11X3P, TCP11X1, OR1N2, SLC22A24, AC006548.19, DEFB104B, RPL31P57, TRIM64DP, OR4C7P, RP11-163O19.10, RP11-527L4.9, OR2M4, SLC6A5, OR2M2, TPTE2P3, PRAMEF25, ENTHD1, SPATA31A1, AC079395.1, OR10H4, NF1P10, CASP1P2, OR2L13, OR10D3, PTPN20CP,
ZNF72BP, OR52B1P, TRIM64C, OR10J3, FSHB, BMS1P15, SPATA31A3, POTEB, CSN2, OR6C75, SPATA31A6, DDX4, UGT2B25P, UBTFL1, KRTAP21-1, KIR3DL1, AMYP1, RP11-1396O13.14, RP11-114H24.2, OR2M3, ZNF705EP, SLC25A31, CR1L, PRAMEF22, SPINK14,
SEMG2, OR4M2, DEFB104A, OR8H3, UBTFL5, DEFB116, TRIM49C, OR5AZ1P, TOX4P1, OR8K1, IGKV2D-26, ADH5P4, KIR3DL2, NF1P7, CTD-2132H18.5, OR5I1, OR2T4, OR1L4, UGT2B28, OR4H12P, GPR139, OR2M1P, TRIM51BP, CCDC63, ADAD1,
GUCY2F, RHAG, PRAMEF31P, ELAVL4, SLC9B1P2, AP000445.2, RFX6, HNRNPCL3, OR2T2, OR4K1, SPDYE7P, FRG2EP, CFAP141, PRAMEF6, UBTFL2, TSBP1, RP11-163O19.16, TRIM53CP, PRAMEF11, WDR64, NF1P2, MYO1H, TARDBPP2, OR2T7, CH17-13I23.1,
OR4Q3, RP11-626K17.5, SLC9B1P3, ZNF734P, PLET1, PPP1R3A, MS4A18, RP11-529A4.10, OR4P4, DEFB106B, ANKRD30BP1, LINC03052, OR4K11P, ACCSL, DEFB105B, OR10K2, RP11-597K23.1, NHLH2, OR10T2, CCNYL3, MTCO3P23, OR4C3, UBTFL6, OR5B17, RP11-72M10.2,
GABRR3, TRIM77, TMEM225, OR52N3P, DNASE2B, CPO, RP11-96F8.1, OR7E145P, CTD-2299I21.1, CCDC175, SPMIP7, HNRNPCL2, SPANXN4, TMPRSS11F, ST13P12, BTG4, OR4C5, TRIM49D2, OR51G1, IL9, OR4K15, OR56B1, DEFB128, DEFB109A, OR5AR1,
OR9G3P, SLFN14, OR10J4, RP11-119D9.4, OR10Z1, OR6K3, OR2G6, PRAMEF33, TRIM64B, OR4K8P, SLC9B1P4, UGT2B11, OR5AK1P, OR52D1, TPTE2, OR8U1, SPAG11A, PGLYRP3, GHRHR, AC104389.32, OR2AK2, RP11-632K20.2, ERVV-1, FRMD7, BMS1P3,
GPRC6A, MUSK, LALBA, OR10A4, RP11-1378G18.1, OR12D1, OR10J2P, CASP5, IGKV2D-10, ZNF658, CA10, CUBNP3, MORC1, CABS1, RP11-345J4.1, CYLC1, TRIM49B, ZNF285CP, CIMIP6, LRRC53, OR6C74, RP11-294C11.1, NXF5, CHIA, OR52A5,
CLCA3P, ZP2, OR10K1, OR10J1, OR9K2, RP1-321E8.5, GPX5, GOLGA6D, OR56A5, OR51A7, OR2W1, RSPO2, OR56B4, ANKFN1, OR52B4, OR4N2, CHEK2P5, OR4F21, SEMG1, BP-21264C1.1, RP11-754I20.3, PNLIPRP2, ZNF847P, ADAM7, TRIM51EP,
PRAMEF27, ANKRD20A3P, OR10A5, OR4K5, TRGJ1, TRGJ2, SSU72L3, KRTAP26-1, IL36B, OR6Y1, HFM1, OR2L5, SPATA22, RP13-157F18.2, SLC9C2, OR10A7, PPIAL4F, FBXO47, OR6M1, TPTE2P1, LIPM, OR4D8P, PNLIPRP3, IFNA4, ZNF962P

Transcription factor: ZNF804B (zinc finger protein 804B)
